Organism: Homo sapiens
Source: miEAA, miRPathDB Reactome mature

microRNAs (4):
- hsa-miR-23b-3p
- hsa-let-7a-5p
- hsa-miR-31-5p
- hsa-miR-378a-3p

microRNA set: GP1b-IX-V activation signalling
